Gene list: response to X-ray (GO:0010165)
Species: Drosophila melanogaster
Database: FlyEnrichr library GO Biological Process 2018
Set type: genes annotated to a Gene Ontology biological process

Genes (10):
Dsor1, Brca2, Irbp, Drice, spel1, Blm, Stat92E, EndoGI, RecQ5, Ku80
